GO0004653 polypeptide n acetylgalactosaminyltransferase activity
Homo sapiens, miEAA, miRWalk GO mature

microRNAs (22):
- hsa-let-7b-5p
- hsa-miR-10a-5p
- hsa-miR-122-5p
- hsa-miR-1226-3p
- hsa-miR-124-3p
- hsa-miR-125b-5p
- hsa-miR-129-5p
- hsa-miR-16-5p
- hsa-miR-17-3p
- hsa-miR-192-5p
- hsa-miR-214-3p
- hsa-miR-215-5p
- hsa-miR-26b-5p
- hsa-miR-27b-3p
- hsa-miR-30a-5p
- hsa-miR-335-5p
- hsa-miR-340-5p
- hsa-miR-374b-5p
- hsa-miR-378a-3p
- hsa-miR-7-5p
- hsa-miR-98-5p
- hsa-miR-99b-3p
